Postterm pregnancy
Homo sapiens, Human Phenotype Ontology gene annotations

A pregnancy that extends to 42 weeks of gestation or beyond.

Identifier: HP:0031169
Parent terms: is a Abnormality of prenatal development or birth

Genes with this phenotype in their diseases (5):
- DUOX2 (dual oxidase 2): Genetic transient congenital hypothyroidism (ORPHA:226316, occasional)
- MAGEL2 (MAGE family member L2): Prader-Willi syndrome due to paternal deletion of 15q11q13 type 2 (ORPHA:177904, occasional); Prader-Willi syndrome due to paternal deletion of 15q11q13 type 1 (ORPHA:177901, occasional); Prader-Willi syndrome due to maternal uniparental disomy of chromosome 15 (ORPHA:98754, frequent)
- NDN (necdin, MAGE family member): Prader-Willi syndrome due to paternal deletion of 15q11q13 type 2 (ORPHA:177904, occasional); Prader-Willi syndrome due to paternal deletion of 15q11q13 type 1 (ORPHA:177901, occasional); Prader-Willi syndrome due to maternal uniparental disomy of chromosome 15 (ORPHA:98754, frequent)
- OCA2 (OCA2 melanosomal transmembrane protein): Prader-Willi syndrome due to paternal deletion of 15q11q13 type 2 (ORPHA:177904, occasional); Prader-Willi syndrome due to paternal deletion of 15q11q13 type 1 (ORPHA:177901, occasional); Prader-Willi syndrome due to maternal uniparental disomy of chromosome 15 (ORPHA:98754, frequent)
- SNRPN (small nuclear ribonucleoprotein polypeptide N): Prader-Willi syndrome due to paternal deletion of 15q11q13 type 2 (ORPHA:177904, occasional); Prader-Willi syndrome due to paternal deletion of 15q11q13 type 1 (ORPHA:177901, occasional); Prader-Willi syndrome due to maternal uniparental disomy of chromosome 15 (ORPHA:98754, frequent)
